Organism: Caenorhabditis elegans
Source: WormBase phenotype annotations

Genes whose perturbation gives this phenotype (4):
- cup-5 (Polycystin cation channel PKD1/PKD2 domain-containing protein): (allele) WBPaper00004883
- 21ur-15445 (ncRNA): (allele) WBPaper00029049
- cup-8: (allele) WBPaper00004883
- vps-45 (Vacuolar protein sorting-associated protein 45): (allele) WBPaper00029049

Phenotype: coelomocyte morphology variant
Any variation in the morphological appearance of coelomocytes compared to control animals.
Identifier: WBPhenotype:0000911
Parent terms: is a cell morphology variant; is a coelomic system morphology variant
